GO term: positive regulation of vacuole fusion, non-autophagic
Species: Candida albicans SC5314
Database: Gene Ontology annotations
Description: Any process that increases the frequency, rate or extent of the fusion of two vacuole membranes to form a single vacuole.
Identifier: GO:0061191
Parent terms: is a regulation of vacuole fusion, non-autophagic; is a positive regulation of vacuole organization
Regulates: positively regulates vacuole fusion, non-autophagic
Aspect: biological process
Evidence codes: IEA electronic annotation

Genes annotated directly (2):
- PTC6 (type 2C protein phosphatase): acts upstream of or within, IEA
- YPT72 (Rab family GTPase): acts upstream of or within, IEA
